# LDL influence on CD14 and TLR4

Organism: Homo sapiens
Source: Harmonizome dataset WikiPathways Pathways 2024
Set type: pathway
Association: protein-pathway associations from curated pathways
Measurement: association by literature curation

Genes (23):
ATF4, CCL2, CD14, CREB1, CREB3, CREB3L1, CREB3L2, CREB3L3, CREB3L4, CREB5, IL10, IL1B, IL6, MAPK11, MAPK12, MAPK13, MAPK14, NFKB1, NFKB2, REL, RELA, RELB, TLR4

Link: https://www.wikipathways.org/pathways/WP5272.html
